intrinsic apoptotic signaling pathway in response to oxidative stress
Sus scrofa, Gene Ontology annotations

The series of molecular signals in which an intracellular signal is conveyed to trigger the apoptotic death of a cell. The pathway is induced in response to oxidative stress, a state often resulting from exposure to high levels of reactive oxygen species, and ends when the execution phase of apoptosis is triggered.

Identifier: GO:0008631
Synonyms: oxidative stress-induced intrinsic apoptotic signaling pathway
Parent terms: is a intrinsic apoptotic signaling pathway
Child terms with annotated genes: neuron intrinsic apoptotic signaling pathway in response to oxidative stress (2); intrinsic apoptotic signaling pathway in response to hydrogen peroxide (1)
Aspect: biological process
Evidence codes: IBA biological aspect of ancestor; IEA electronic annotation

Genes annotated directly (2):
- DIABLO (diablo IAP-binding mitochondrial protein): involved in, IBA
- MAP3K5 (mitogen-activated protein kinase kinase kinase 5): involved in, IBA; IEA

Genes annotated directly: involved in, IEA (4):
CYP1B1, STK24, ZNF622, GSKIP

Further genes annotated to more specific terms (2):
DAXX, PDCD10
